# S-methylmethionine-homocysteine S-methyltransferase activity (GO:0061627)

Organism: Homo sapiens
Source: miEAA, GO Annotations indirect mature

microRNAs (66):
- hsa-miR-106a-5p
- hsa-miR-106b-5p
- hsa-miR-1234-3p
- hsa-miR-1296-3p
- hsa-miR-1304-3p
- hsa-miR-150-5p
- hsa-miR-17-5p
- hsa-miR-186-3p
- hsa-miR-1915-3p
- hsa-miR-20a-5p
- hsa-miR-20b-5p
- hsa-miR-302a-3p
- hsa-miR-302b-3p
- hsa-miR-302c-3p
- hsa-miR-302d-3p
- hsa-miR-302e
- hsa-miR-3151-5p
- hsa-miR-3180
- hsa-miR-3180-3p
- hsa-miR-3196
- hsa-miR-3665
- hsa-miR-372-3p
- hsa-miR-373-3p
- hsa-miR-3934-5p
- hsa-miR-4258
- hsa-miR-4269
- hsa-miR-4438
- hsa-miR-4695-3p
- hsa-miR-4707-3p
- hsa-miR-4726-3p
- hsa-miR-4731-5p
- hsa-miR-4740-3p
- hsa-miR-4772-3p
- hsa-miR-498-5p
- hsa-miR-5001-3p
- hsa-miR-5089-5p
- hsa-miR-512-3p
- hsa-miR-519d-3p
- hsa-miR-520a-3p
- hsa-miR-520b-3p
- hsa-miR-520c-3p
- hsa-miR-520d-3p
- hsa-miR-520e-3p
- hsa-miR-520g-3p
- hsa-miR-520h
- hsa-miR-526b-3p
- hsa-miR-5589-5p
- hsa-miR-619-5p
- hsa-miR-6504-3p
- hsa-miR-6506-5p
- hsa-miR-6511b-5p
- hsa-miR-657
- hsa-miR-6715b-5p
- hsa-miR-6736-3p
- hsa-miR-6764-5p
- hsa-miR-6778-3p
- hsa-miR-6791-3p
- hsa-miR-6811-5p
- hsa-miR-6816-5p
- hsa-miR-6829-3p
- hsa-miR-6836-3p
- hsa-miR-6840-3p
- hsa-miR-6890-3p
- hsa-miR-7107-5p
- hsa-miR-7151-3p
- hsa-miR-93-5p
